Organism: Homo sapiens
Source: miEAA, NPInter mature

microRNAs (24):
hsa-miR-103a-2-5p, hsa-miR-107, hsa-miR-1245a, hsa-miR-1253, hsa-miR-15a-3p, hsa-miR-15b-3p, hsa-miR-16-1-3p, hsa-miR-195-3p, hsa-miR-203a-3p, hsa-miR-23b-3p, hsa-miR-31-3p, hsa-miR-331-3p, hsa-miR-340-3p, hsa-miR-342-3p, hsa-miR-424-3p, hsa-miR-497-3p, hsa-miR-539-5p, hsa-miR-548d-3p, hsa-miR-548l, hsa-miR-548x-3p, hsa-miR-570-3p, hsa-miR-640, hsa-miR-665, hsa-miR-6838-5p

microRNA set: DGCR2
